Organism: Canis lupus familiaris
Source: Gene Ontology annotations
Aspect: biological process
Evidence codes: IBA biological aspect of ancestor; IEA electronic annotation

Genes annotated directly (3):
- A0A8I3P952: involved in, IBA
- PVR (PVR cell adhesion molecule): involved in, IBA
- LOC100683099 (UL16-binding protein 1): involved in, IBA

Genes annotated directly: involved in, IEA (13):
ARL8B CD2 CEBPG GZMB HCST KIF5B KLRK1 LYST NECTIN2 NFKBIZ PIK3CB PLEKHM2 VAV1

Further genes annotated to more specific terms (1):
CORO1A

GO term: natural killer cell mediated cytotoxicity
The directed killing of a target cell by a natural killer cell through the release of granules containing cytotoxic mediators or through the engagement of death receptors.
Identifier: GO:0042267
Synonyms: natural killer cell mediated cell death; natural killer cell mediated cell killing; NK cell mediated cell death; NK cell mediated cell killing; NK cell mediated cytotoxicity
Parent terms: is a leukocyte mediated cytotoxicity; is a natural killer cell mediated immunity
Child terms with annotated genes: natural killer cell degranulation (1)
